# mitochondrial large ribosomal subunit assembly

Organism: Homo sapiens
Source: Gene Ontology annotations
Aspect: biological process
Evidence codes: IBA biological aspect of ancestor; IDA direct assay; IEA electronic annotation; IMP mutant phenotype

The aggregation, arrangement and bonding together of a set of components to form a mitochondrial large ribosomal subunit.

Genes annotated directly (18):
- DDX28 (DEAD-box helicase 28): involved in, IMP PMID:25683715; IBA
- DHX30 (DExH-box helicase 30): involved in, IMP PMID:25683715
- FASTKD2 (FASTK mitochondrial RNA regulator 2): involved in, IMP PMID:25683715
- GTPBP10 (GTP binding protein 10): involved in, IDA PMID:30321378; IDA PMID:38042949; IEA
- GTPBP6 (GTP binding protein 6): involved in, IDA PMID:33264405; IDA PMID:34135319
- GTPBP8 (GTP binding protein 8): involved in, IMP PMID:37971521; IMP PMID:38969660
- MALSU1 (mitochondrial assembly of ribosomal large subunit 1): involved in, IDA PMID:34135318; IDA PMID:38042949; IBA
- MIEF1 (mitochondrial elongation factor 1): involved in, IMP PMID:31666358; IDA PMID:34135318; IDA PMID:38042949
- MRM2 (mitochondrial rRNA methyltransferase 2): involved in, IDA PMID:34135318; IMP PMID:35177605; IDA PMID:38042949
- MRM3 (mitochondrial rRNA methyltransferase 3): involved in, IDA PMID:38042949
- MTERF4 (mitochondrial transcription termination factor 4): involved in, IDA PMID:34135318; IDA PMID:34135319; IDA PMID:34135320; IDA PMID:34609277; 1 more
- MTG1 (mitochondrial ribosome associated GTPase 1): involved in, IMP PMID:30085276; IDA PMID:34135318; IDA PMID:38042949; IBA
- MTG2 (mitochondrial ribosome associated GTPase 2): involved in, IMP PMID:32652011; IMP PMID:33283228; IDA PMID:34135318; IDA PMID:34135319; 3 more
- NDUFAB1 (NADH:ubiquinone oxidoreductase subunit AB1): involved in, IDA PMID:34135318; IDA PMID:38042949
- NSUN2 (NOP2/Sun RNA methyltransferase 2): involved in, IBA
- NSUN4 (NOP2/Sun RNA methyltransferase 4): involved in, IDA PMID:34135318; IDA PMID:34135319; IDA PMID:34135320; IDA PMID:34609277; 2 more
- RCC1L (RCC1 like): involved in, IMP PMID:27667664; IMP PMID:32735630
- TUFM (Tu translation elongation factor, mitochondrial): involved in, IDA PMID:34135318

Complexes and other annotated entities (1):
- MTERF4 (mitochondrial transcription termination factor 4): involved in, IDA PMID:34135318; IDA PMID:34135319; IDA PMID:34135320; IDA PMID:34609277; 1 more

Identifier: GO:1902775
Synonyms: mitochondrial large ribosomal subunit formation
Parent terms: is a ribosomal large subunit assembly; part of mitochondrial ribosome assembly
